PINK1
Homo sapiens, miEAA, NPInter mature

microRNAs (37):
hsa-miR-626, hsa-miR-191-3p, hsa-miR-1226-3p, hsa-miR-124-3p, hsa-miR-452-3p, hsa-miR-1260b, hsa-miR-759, hsa-miR-506-3p, hsa-miR-15b-3p, hsa-miR-205-3p, hsa-miR-33b-3p, hsa-miR-532-3p, hsa-miR-586, hsa-miR-3180-3p, hsa-miR-4267, hsa-miR-1260a, hsa-miR-4277, hsa-miR-598-3p, hsa-miR-628-3p, hsa-miR-1205, hsa-miR-3173-3p, hsa-miR-605-5p, hsa-miR-507, hsa-miR-9-3p, hsa-miR-20a-3p,
hsa-miR-378a-3p, hsa-miR-17-3p, hsa-miR-767-3p, hsa-miR-1184, hsa-miR-3074-3p, hsa-miR-198, hsa-miR-3174, hsa-miR-557, hsa-miR-450b-3p, hsa-miR-33a-3p, hsa-miR-513b-5p, hsa-miR-222-3p
